# N-acetylneuraminate lyase activity

Organism: Homo sapiens
Source: Gene Ontology annotations
Aspect: molecular function
Evidence codes: IBA biological aspect of ancestor; IDA direct assay; IEA electronic annotation; ISS sequence or structural similarity

Catalysis of the reaction: N-acetylneuraminate = N-acetyl-D-mannosamine + pyruvate.

Genes annotated directly (1):
- NPL (N-acetylneuraminate pyruvate lyase): enables, IDA PMID:33895133; IEA; ISS; IBA

Identifier: GO:0008747
Parent terms: is a oxo-acid-lyase activity
